Disease: Charcot-Marie-Tooth disease dominant intermediate C
Species: Homo sapiens
Database: Alliance of Genome Resources disease annotations
Description: A Charcot-Marie-Tooth disease intermediate type that has material basis in heterozygous mutation in the YARS gene on chromosome 1p35.
Identifier: DOID:0110199
Synonyms: autosomal dominant intermediate Charcot-Marie-Tooth disease type C; Charcot-Marie-Tooth neuropathy, dominant intermediate C; CMTDIC; DI-CMTC
Parent terms: is a Charcot-Marie-Tooth disease intermediate type; is a autosomal dominant disease
Evidence codes: IAGP association of genotype and phenotype; IEA electronic annotation

Associated genes (1):
- YARS1 (tyrosyl-tRNA synthetase 1): implicated, IAGP | implicated via orthology, IEA based on Yars1 (Mmu)
